vitamin K biosynthetic process
Escherichia coli K-12, Gene Ontology annotations

The chemical reactions and pathways resulting in the formation of any of the forms of vitamin K, quinone-derived vitamins which are involved in the synthesis of blood-clotting factors in mammals.

Identifier: GO:0042371
Synonyms: vitamin K anabolism; vitamin K biosynthesis; vitamin K formation; vitamin K synthesis
Parent terms: is a ketone biosynthetic process; is a fat-soluble vitamin biosynthetic process; is a vitamin K metabolic process
Aspect: biological process
Evidence codes: IBA biological aspect of ancestor

Genes annotated directly (1):
- menA (1,4-dihydroxy-2-naphthoate octaprenyltransferase): involved in, IBA
